# PD144018

Organism: Homo sapiens
Source: Probes & Drugs

Targets (5):
- CHRNA4 (cholinergic receptor nicotinic alpha 4 subunit): biochemical pActivity 7.44; cellular pActivity 7.72
- CHRNA7 (cholinergic receptor nicotinic alpha 7 subunit): agonist; biochemical pActivity 7.64; cellular pActivity 5.52
- CHRNB2 (cholinergic receptor nicotinic beta 2 subunit): biochemical pActivity 7.44; cellular pActivity 7.72
- CHRNB4 (cholinergic receptor nicotinic beta 4 subunit): cellular pActivity 6.01
- CHRNA3 (cholinergic receptor nicotinic alpha 3 subunit): cellular pActivity 6.01
